# Amex_159, allen brain

Organism: Homo sapiens
Source: Human Reference Atlas ASCT+B tables
Organ: allen brain
References: Siletti, Kimberly et al. 2022. "Transcriptomic diversity of cell types across the adult human brain." bioRxiv. https://doi.org/10.1101/2022.10.12.511898; https://doi.org/10.1101/2022.10.12.511898

Gene markers (3):
- CALCRL (calcitonin receptor like receptor)
- POSTN (periostin)
- LINC01821 (long independently transcribed non-coding RNA 1821)

Located in: gray matter of forebrain
